Organism: Homo sapiens
Source: Harmonizome
protein subcellular localization evidence scores by manual literature curation

## trna (m1a) methyltransferase complex
A protein complex involved in the catalysis of the formation of the modified nucleotide 1-methyladenosine (m1A) in tRNA. In yeast, it is a heterotetramer of two subunits, Gcd10p and Gcd14p, while in bacteria and archaea it is a homotetramer. (Gene Ontology, GO_0031515)
Genes: TRMT61A, TRMT61B

## pip-body
A P granule that contains the PIWIL4-TDRD9 module, a set of proteins that act in the secondary piRNA pathway. (Gene Ontology, GO_0071547)
Genes: MAEL, DDX4, TDRKH, TDRD9, PIWIL4

## flotillin complex
A protein complex that contains flotillin-1 and flotillin-2, and may contain associated proteins. Flotillins associate into membrane microdomains resembling caveolae. (Gene Ontology, GO_0016600)
Genes: FLOT1, FLOT2, CBL

## trna-intron endonuclease complex
A protein complex that catalyzes the endonucleolytic cleavage of pre-tRNA, producing 5'-hydroxyl and 2',3'-cyclic phosphate termini, and specifically removing the intron. (Gene Ontology, GO_0000214)
Genes: CLP1, TSEN34, TSEN2

## clathrin-sculpted acetylcholine transport vesicle membrane
The lipid bilayer surrounding a clathrin-sculpted acetylcholine transport vesicle. (Gene Ontology, GO_0060201)
Genes: SLC18A3, SYT1, RAB3A

## interleukin-12 complex
A protein complex that is composed of an interleukin-12 alpha (p35, product of the IL12A gene) and an interleukin-12 beta subunit (p40, product of the IL12B gene) and is secreted into the extracellular space. (Gene Ontology, GO_0043514)
Genes: IL12B, IL12A

## nem1-spo7 phosphatase complex
A protein serine/threonine phosphatase complex that is involved in nuclear envelope organization, and contains proteins known in budding yeast as Nem1p and Spo7p. (Gene Ontology, GO_0071595)
Genes: CTDNEP1, CNEP1R1

## integral component of nuclear outer membrane
The component of the nuclear outer membrane consisting of the gene products that have some part that penetrates at least one leaflet of the membrane bilayer. This component includes gene products that are buried in the bilayer with no exposure outside the bilayer. (Gene Ontology, GO_0031309)
Genes: SYNE4

## intrinsic component of nuclear outer membrane
The component of the nuclear outer membrane consisting of the gene products that have some covalently attached part (e.g. peptide sequence or GPI anchor) which spans or is embedded in one or both leaflets of the membrane. (Gene Ontology, GO_0031308)
Genes: SYNE4

## escrt iii complex
An endosomal sorting complex required for transport. Consists of two soluble subcomplexes of highly charged coiled-coil proteins and is required for sorting and/or concentration of multivesicular body (MVB) cargoes. (Gene Ontology, GO_0000815)
Genes: CHMP7, CHMP4A, CHMP4B

## protein c inhibitor-plasma kallikrein complex
A heterodimeric protein complex that contains protein C inhibitor (SERPINA5) and plasma kallikrein (KLK1B); formation of the complex inhibits the serine protease activity of plasma kallikrein. (Gene Ontology, GO_0036030)
Genes: SERPINA5

## dolichol-phosphate-mannose synthase complex
A protein complex that possesses dolichyl-phosphate beta-D-mannosyltransferase activity; contains a catalytic subunit, a regulatory subunit, and a third subunit that stabilizes the complex. In human and several other metazoa, the subunits are named DPM1, DPM2 and DPM3, respectively. (Gene Ontology, GO_0033185)
Genes: DPM3, DPM2, DPM1

## nucleotide-excision repair factor 1 complex
One of several protein complexes involved in nucleotide-excision repair; possesses DNA damage recognition and endodeoxynuclease activities. In S. cerevisiae, it is composed of Rad1p, Rad10p, and Rad14p; in human the subunits are ERCC4/XPF, ERCC1 and XPA, respectively. (Gene Ontology, GO_0000110)
Genes: ERCC4

## shc-egfr complex
A protein complex that contains the epidermal growth factor receptor (EGFR) and the adaptor protein Shc, and is involved in linking EGFR activation to the p21-Ras pathway. (Gene Ontology, GO_0070435)
Genes: EGFR, SHC1

## cyclin-dependent protein kinase 5 holoenzyme complex
A protein complex that activates cyclin-dependent kinase 5; composed of regulatory and catalytic subunits. (Gene Ontology, GO_0016533)
Genes: CDK5R1, CDK5, CDK5R2

## acf complex
An ISWI complex that contains an ATPase subunit of the ISWI family (SNF2H in mammals, Isw2 in S. cerevisiae), an ACF1 homolog, and generally no other subunits, though Xenopus is an exception with a third non-conserved subunit. ACF plays roles in regulation of RNA polymerase II transcription and in DNA replication and repair. (Gene Ontology, GO_0016590)
Genes: BAZ1A

## secretory iga immunoglobulin complex
A polymeric IgA immunoglobulin complex that is complexed with one chain of secretory component (SC). Polymeric IgA is present in mucosal areas, having been transported via a transcytosis mechanism in mucosal epithelial cells relying on the polymeric Ig receptor, a portion of which then remains bound to the polymeric IgA as secretory component. (Gene Ontology, GO_0071751)
Genes: IGHA2, IGHA1, JCHAIN, IGKV3-20

## cul4b-ring e3 ubiquitin ligase complex
A ubiquitin ligase complex in which a cullin from the Cul4B subfamily and a RING domain protein form the catalytic core; substrate specificity is conferred by unknown subunits. (Gene Ontology, GO_0031465)
Genes: RBX1, DDB1, CUL4B, DTL, DDB2

## spliceosomal tri-snrnp complex
A spliceosomal snRNP complex containing U4 and U6 (or U4atac and U6atac) snRNAs and U5 snRNAs and associated proteins. (Gene Ontology, GO_0097526)
Genes: PRPF31, PPIH, PRPF6, PRPF3

## drm complex
A transcriptional repressor complex that contains the lin-9, lin-35, lin-37, lin-52, lin-53, lin-5is involved in 4-, dpl-1 and efl-1 proteins, and is involved in cell fate specification. (Gene Ontology, GO_0070176)
Genes: LIN52

## cd95 death-inducing signaling complex
A protein complex formed upon binding of Fas/CD95/APO-1 to its ligand. The complex includes FADD/Mort1, procaspase-8/10 and c-FLIP in addition to the ligand-bound receptor. (Gene Ontology, GO_0031265)
Genes: FADD, FAF1, CASP8, FAS, CASP10, CFLAR

## vcb complex
A protein complex that possesses ubiquitin ligase activity; the complex is usually pentameric; for example, in mammals the subunits are pVHL, elongin B, elongin C, cullin-2 (Cul2), and Rbx1. (Gene Ontology, GO_0030891)
Genes: USP33, RBX1, CUL2, NEURL2

## outer mucus layer
The outer of two mucus layers secreted by epithelial cells in the colon; the outer mucus layer is loosely packed and can be colonized by bacteria. (Gene Ontology, GO_0070703)
Genes: MUC2

## integrin alpha2-beta1 complex
An integrin complex that comprises one alpha2 subunit and one beta1 subunit. (Gene Ontology, GO_0034666)
Genes: ITGA2, ITGB1, LYN

## preribosome, large subunit precursor
A preribosomal complex consisting of 27SA, 27SB, and/or 7S pre-rRNA, 5S rRNA, ribosomal proteins including late-associating large subunit proteins, and associated proteins; a precursor of the eukaryotic cytoplasmic large ribosomal subunit. (Gene Ontology, GO_0030687)
Genes: WDR12, PES1, CASP8, BOP1

## intracellular ferritin complex
A ferritin complex located in the cell. Intracellular ferritin complexes contain 24 subunits, in a mixture of L (light) chains and H (heavy) chains. (Gene Ontology, GO_0008043)
Genes: FTL, FTH1

## lewy body
Cytoplasmic, spherical inclusion commonly found in damaged neurons, and composed of abnormally phosphorylated, neurofilament proteins aggregated with ubiquitin and alpha-synuclein. (Gene Ontology, GO_0097413)
Genes: PINK1, ATF4, PRKN

## muscle thin filament tropomyosin
A form of the tropomyosin dimer found associated with actin and the troponin complex in muscle thin filaments. (Gene Ontology, GO_0005862)
Genes: TPM3, TPM4, TPM2, TPM1

## pentameric igm immunoglobulin complex
A circulating form of IgM consisting of a pentamer of IgM core units with a single J chain polypeptide. (Gene Ontology, GO_0071756)
Genes: JCHAIN, IGHM, IGKV3-20

## platelet dense granule membrane
The lipid bilayer surrounding the platelet dense granule. (Gene Ontology, GO_0031088)
Genes: LAMP2, ABCC4, CD63, ITPR1, SELP


Collection: COMPARTMENTS Curated Protein Localization Evidence Scores
